Organism: Homo sapiens
Source: Harmonizome dataset COSMIC Cell Line Gene Mutation Profiles
Set type: cell line
Association: gene-cell line associations by mutation of gene in cell line
Measurement: gene mutation by data aggregation

Genes (513):
KRTAP15-1, TG, CERS4, CRISPLD1, REPIN1, ELOA2, GREB1L, PLIN4, CHAD, HLA-C, GARRE1, NOTCH2, CEP89, CROCC, ADIPOR1, VANGL2, MARCO, SEPSECS, ATE1, HERC1, COL17A1, HSD17B14, ASIC4, CDYL, TFAP4,
TMPRSS5, GPR108, SEC14L2, RCHY1, HSPG2, TTLL5, MCM9, NASP, COPS7A, ZMYM4, GDI1, ZNF628, IL4R, PCED1B, BCOR, TULP4, ACOT7, SUGP2, APBA2, NUP153, ZNF789, TTN, GPRC5B, RHOXF2B, EIF4G1,
UBXN10, TNPO3, PLEKHM1, PDE4DIP, COL4A3, TUBA3C, FGGY, REG1A, RAB22A, ITGA11, ABCA5, CEACAM21, LHFPL2, CLYBL, DENND2A, SLC26A3, TMEM196, AHNAK2, RP1L1, CFAP44, ADH7, OR4K1, AMDHD2, NUAK1, CACNA1C,
INSRR, CFHR3, KLHL29, SLC4A5, ELAC2, PAK5, HOXB7, RYR3, EPHA8, CREBBP, GMEB1, MED15, BCL2L15, PLEKHG4B, COG1, GRID2, KCNA3, RARA, GNAS, GCC2, NCR1, ACTL9, ZNF792, ST6GALNAC1, SYCP1,
SLC27A5, ARID1B, PCMTD2, FZD2, UPF2, SLC4A8, E2F7, EFCAB5, DUSP19, DGCR2, PYGM, GLI3, FBXO25, CES4A, OR6C65, LCTL, TMEM108, PRPSAP1, PRR14L, LCE1C, NUTM2A, UNC5CL, AHDC1, ADAM7, UBE2S,
COL22A1, PRKAB2, CBX8, SLC30A10, SPATA31D1, TANC1, ABCB4, TOM1L1, EGLN1, ARID1A, REG3G, PLXNB1, CTTN, OTOL1, ORC5, CATSPER1, KRT1, DEF8, BRINP2, ARSJ, YJU2, DIPK1C, FCRL5, SBF2, TCF4,
AMER3, HOOK3, EP400, SEMA4B, OR4K2, PKD1L3, ZFP42, DAB2, COMP, PLPPR5, USP28, KMT2A, NUP210, MIA3, RNF213, EPHA7, SLC9B1, CPEB3, SLC39A8, ZNF573, ZYG11A, TRAK2, ADCYAP1R1, C2, ASZ1,
ZNF875, ARHGAP11B, JPH1, ANXA9, CD226, FAM177A1, NPBWR1, OTOP2, CELSR1, HYDIN, DNAH3, COG8, MCF2L, MS4A4E, NELL2, ARHGEF38, COL9A3, HYOU1, FZR1, SORBS3, SCRIB, LZTR1, WDR59, NUTM2D, P2RY11,
ZNF260, GALNT7, YBX1, PTPRM, SPATA31D4, CLEC17A, FAM53B, DRC11, NEK8, PELP1, MRPS30, VWF, SPEF2, SMAD6, D2HGDH, MAPK8IP3, TXNRD2, OR7G1, GALNT17, PPP1R12B, LYSMD3, OTUD6B, SLF1, CHD1L, RAB26,
PIK3IP1, CHRM2, FKBP15, TCERG1L, TICAM1, KIAA1586, RP1, SLC71A1, HEG1, CTSE, SPATA8, ZBTB17, DNAH14, CDH23, DLG2, TBC1D30, EPHA1, RASA1, ARPP21, ATRX, PRRC2A, INPP5B, CDHR2, IFT70B, AP5Z1,
OTOA, PINK1, WRN, USP31, ANKRD33, ULK1, CTU2, OTOGL, NSUN2, ALDH7A1, CCDC18, FAM43A, SASH1, BIRC6, OAS3, BTN2A2, SLC25A15, SLC39A11, TGS1, PPP1R18, ADGRA1, SS18L1, DOCK5, NOC4L, IFT38,
IL23R, PHF13, TAB1, PUS3, MACF1, LONRF1, ENO4, MAD2L1BP, PTPA, SACK1B, MUC21, ENO1, DPP8, SART3, FBXL9P, LIMCH1, GPLD1, TIE1, PEX5, SLC6A3, ANKRD62, PPAN-P2RY11, FHAD1, WDR17, NISCH,
AGRN, HRNR, ACTG1, PRDM9, FASTK, PATJ, OR2T2, CEMIP, NBEA, CTBP2, ZNF74, IGSF3, FAM114A1, FRAS1, BRPF3, SLC35G5, TRADD, TNR, DNAH5, POLRMT, CNGB3, DRC7, CREB3L2, PFN4, NAXE,
NCKAP1, ZNF382, MAST2, ZBTB16, FAM234B, FNIP2, BLTP1, FIBIN, NEK7, ZSCAN25, ATP6V1G2, TRIM28, CA6, HEATR5A, SYT16, NCAPG2, CCDC91, LY6E, TSC2, SCD5, PAK4, H19, SCN4A, TMCO4, ZNF292,
MMRN2, PHRF1, CADM4, NCOA1, GIPC3, MECR, THADA, ENY2, CRELD2, ANKRD17, SAMD12, BLM, TTC9C, PCF11, PDK1, UPK3A, USP34, ALS2, SLC10A1, SALL4, KLK15, APOB, NOL8, ANKRD36, ENTPD3,
ABHD15, ADAM2, CLSTN3, SLC8A2, PKD2L1, TRPC7, PRP4K, BAHCC1, MAP4K5, CATSPER3, FAM170A, GOLGA3, LRPAP1, AUNIP, H3-4, SLC25A24, SYNE1, SNX29, PRB2, DAPK1, PACSIN1, HTR3D, CKMT1B, CPS1, CD200,
PRKAR2B, FCRL2, TDRD1, TPTE, RPL29P12, ABCC11, FAT2, PRSS1, CLDN9, HAVCR2, ST8SIA4, AHNAK, INTS12, LAD1, MAF, APCS, RIN2, ABCA9, DCBLD1, VARS1, ADNP, PARD3B, ARSI, CCDC88A, SERPINI2,
FIGN, SLC45A2, ZRANB3, CTAGE1, TBX4, RAI14, BRDT, ATP6V1D, PRKAR1B, NMRK1, TRIML2, GALNT8, ALMS1, NT5C1B, PTAFR, FMN2, DENND2C, TPI1, NLGN2, COL4A4, LUM, ZNF766, ANXA7, MNS1, GABRG2,
SPATA31F1, ATP8B3, TTC23, PRDM16, TFIP11, FZD6, NOS2, RIC1, MVP, EPHX2, ELP1, H3C4, INTS9, LRP1B, COL3A1, HDLBP, VPS13C, CCNL2, CDK5RAP1, GUCY2D, OSBPL1A, IQCN, WASH4P, ATP9B, VPS26B,
PLEC, GTF2H3, ARMCX5, CNTNAP4, ARHGAP5, IRS1, ABCB5, WNT8B, TP53, TXNDC11, ZNF585A, CD40, ANP32A, AP3B1, ZBTB48, SNED1, JPH4, BECN1, CFH, MUC4, KRT26, ATP6V1A, MYCBPAP, FN1, CSMD2,
HNRNPD, POFUT4, CNOT3, ACAT2, PARPBP, CORIN, EP300, OBSCN, SNAP29, SERPINE1, IMPA1, MARK2, LCN8

Set: TE-10
A immortal human esophagus-derived cell line cell that has the characteristics: Human cell line derived from esophageal cancer. Highly differentiated squamous cell carcinoma. TKG0261(Deposited from Tohoku Univ.). (Cell Line Ontology, CLO_0051372)
